# regulation of cell morphogenesis

Organism: Xenopus laevis
Source: Gene Ontology annotations
Aspect: biological process
Evidence codes: IEA electronic annotation

Any process that modulates the frequency, rate or extent of cell morphogenesis. Cell morphogenesis is the developmental process in which the shape of a cell is generated and organized.

Genes annotated directly (3):
- fmnl1.L (formin like 1 L homeolog): acts upstream of or within, IEA
- fmnl2.L (formin like 2 L homeolog): acts upstream of or within, IEA
- fmnl3.S (formin like 3 S homeolog): acts upstream of or within, IEA

Further genes annotated to more specific terms (20):
rhov.L palmd.S fam171a1.L palm.S rhou.L lpar1.S palm3.S palm2akap2.S palm3.L popdc1.S plxnb1.L plaa.S rhou.S lpar1.L plxnb1.S palmd.L wdpcp.L palm.L popdc1.L septin7.L

Identifier: GO:0022604
Parent terms: is a regulation of anatomical structure morphogenesis
Regulates: regulates cell morphogenesis
Child terms with annotated genes: regulation of cell shape (19); regulation of dendrite extension (1)
